microRNA set: Hypoxia-mediated EMT and Stemness
Species: Homo sapiens
Database: miEAA, miRPathDB WikiPathways mature

microRNAs (2):
- hsa-miR-101-3p
- hsa-miR-200a-3p
